Gene set: factor x deficiency
Species: Homo sapiens
Database: Harmonizome dataset DISEASES Text-mining Gene-Disease Association Evidence Scores
Set type: disease
Association: gene-disease associations from automated text-mining of biomedical literature
Measurement: association by text-mining

Genes (11):
F2, F3, F7, F10, F9, F5, F8, F12, SERPINC1, TFPI, TNFSF13B
